Gene list: homocysteine metabolic process
Species: Homo sapiens
Database: Harmonizome dataset GO Biological Process Annotations 2025
Description: The chemical reactions and pathways involving homocysteine, the amino acid alpha-amino-gamma-mercaptobutanoic acid. Homocysteine is an important intermediate in the metabolic reactions of its S-methyl derivative, methionine. (Gene Ontology, GO_0050667)
Link: http://amigo.geneontology.org/amigo/term/GO:0050667
Set type: biological process
Association: gene-biological process associations from curated gene annotations
Measurement: association by literature curation

Genes (10):
DPEP1 LOC102724560 BLMH NOX4 VSIG2 MTRR MTHFR MMUT MTR PM20D1
